regulation of mitotic metaphase/anaphase transition
Homo sapiens, miEAA, miRPathDB GO Biological process mature

microRNAs (7):
- hsa-miR-100-5p
- hsa-miR-155-5p
- hsa-miR-192-5p
- hsa-miR-193b-3p
- hsa-miR-210-3p
- hsa-miR-215-5p
- hsa-miR-26a-5p
